Gene set: Methapyrilene
Species: Homo sapiens
Database: Harmonizome dataset CTD Gene-Chemical Interactions
Link: http://ctdbase.org/detail.go?type=chem&acc=D008701
Set type: chemical
Association: gene-chemical associations by manual literature curation
Measurement: association by literature curation

Genes (16):
- CASP3 (caspase 3)
- CCL2 (C-C motif chemokine ligand 2)
- CCL5 (C-C motif chemokine ligand 5)
- CXCL1 (C-X-C motif chemokine ligand 1)
- CXCL10 (C-X-C motif chemokine ligand 10)
- GCLC (glutamate-cysteine ligase catalytic subunit)
- GPT (glutamic--pyruvic transaminase)
- HMOX1 (heme oxygenase 1)
- IL10 (interleukin 10)
- IL12B (interleukin 12B)
- IL1A (interleukin 1 alpha)
- IL1B (interleukin 1 beta)
- IL6 (interleukin 6)
- LEP (leptin)
- VCAM1 (vascular cell adhesion molecule 1)
- VEGFA (vascular endothelial growth factor A)
